# Heart-L2-Smooth Muscle

Organism: Homo sapiens
Source: Enrichr library Azimuth 2023
Set type: marker genes of a cell type
Resource: https://azimuth.hubmapconsortium.org/

Genes (9):
ACTA2, CARMN, ITGA8, KCNAB1, NTRK3, PRKG1, RCAN2, TAGLN, ZFHX3
